Set: cytotrophoblast
Species: Homo sapiens
Database: Harmonizome dataset TISSUES Text-mining Tissue Protein Expression Evidence Scores
Description: The cellular (inner) layer of the trophoblast. (BRENDA Tissue and Enzyme Source Ontology, BTO_0000322)
Set type: tissue
Association: protein-tissue associations from automated text-mining of biomedical literature
Measurement: association by text-mining

Genes (317):
HLA-G, CTBS, CSH2, CSH1, ERVFRD-1, LGALS1, F2R, ERVW-1, GCM1, HLA-C, HLA-E, PSG9, INSL4, HLA-A, RIPOR2, KRT7, MMP9, MMP2, IGFBP1, FLT1, ERV3-1, FN1, SPINT1, PAEP, CDKN1C,
CDH1, DSP, HTRA4, CGB3, KRT18, HLA-B, PGF, PIGF, IGF2, CDH11, CGB8, FASLG, RSL1D1, DLX4, ASCL2, PLAU, LGALS13, LEP, CGA, EGFR, CGB7, CGB5, PSG3, ITGA1, PCNA,
PSG5, RLN2, ALPP, MFSD2A, INHA, CDH5, HSD3B1, PHLDA2, TFAP2A, ALPG, ALPL, PSG7, ENDOU, TIMP1, HIF1A, IGF1, TP53, LILRP1, TIMP2, SLC1A5, CD9, BCL2, ADAM12, OCM2, AAMP,
OCM, MIB1, OSBPL5, LRRC15, PLG, KLRD1, PAPPA2, ENPEP, TRO, SIGLEC6, HSD11B2, TGFB1, RDH13, VEGFA, CRH, PAPPA, TNF, CASP14, MMP26, LILRB1, GNLY, KLRC1, IL1B, MMP3, SLC2A1,
CASP3, PPARG, LNPEP, TMED2, BAX, HAND1, ANKRD37, MMP1, SLC16A2, MUC15, TF, MNX1, HPGD, HGFAC, GNRH2, SLC22A9, HBEGF, LOXL2, AQP9, NOS3, KHDC3L, SLC22A11, DNTT, ADM2, LILRB2,
VHL, ANXA5, PLAC1, KDR, CASP8, TFRC, VEGFC, ERBB4, HCG4P11, HLA-F, HTRA1, GH2, CTSC, SWAP70, TIMP3, HSD17B1P1, LEPR, NCAM1, STARD7, PYDC1, PTHLH, CLIC3, IGFBP3, FST, MMP14,
UNK, ANGPT1, PIBF1, ADM, TEAD3, HGF, KRT8, TIE1, ANG, ADIPOR2, LGALS8, STOX1, STS, MET, TCL1B, JUN, SLC13A4, SNTG1, SLCO2B1, AMOTL2, TGFB3, HSD17B1, KCNE5, GNRH1, PDGFB,
TCL1A, CIITA, GALNT2, SYDE1, UNC5B, ADIPOR1, PSG1, ID2, LHCGR, TAP1, CNN3, NAP1L4, B2M, ERBB2, ADAMTS12, CSF3R, ABCG2, CRHBP, DPP4, ITGA6, RMDN3, FCGRT, PROK1, NEDD8, BARD1,
GYPC, FSTL3, AQP3, TNFRSF17, TROAP, PAICS, FCGR1A, CDH6, CD46, TOX4, MAPK3, TGIF1, MYC, SP1, EPOR, AMOTL1, SLC46A1, CALCRL, IL10, SDC3, PEBP1, CXCL16, MCM7, SEBOX, SLC38A2,
EPAS1, CSF1R, NFE2L3, PAK6, GATA2, INS, GPANK1, LRP2, ATP6V0A2, IGF2BP3, PRSS8, PEG10, FDX1, SERPINH1, CRHR2, CSF2, PPM1A, ITGB1, COMMD1, INSL6, LUZP6, KISS1R, MKI67, BYSL, ZNHIT2,
CD59, AGTR1, AFP, INSL5, SERPINE1, IL6, IL1A, PRL, LGALS3, MTA3, ITGA5, GJA1, LDHA, RXRA, ABCB5, RPS18P12, TFPI2, RPS18, CCL14, PSG8, HAS1, KLF8, KRT17, ANGPT2, FLOT1,
P2RY6, FURIN, TCF12, TNFSF13, AKT1, NLRP7, IRF1, GALNT1, IK, UBP1, TXN, TNFRSF1A, SLC23A2, FAAH, IGFBP2, KLF6, NOTCH2NLA, GC, PPIC, NOTCH2, DRAM1, RLN1, COL13A1, NID1, CCL16,
PRDX2, MIR146A, MMP25, MARS1, PRDX6, KRT1, PRDX1, PGRMC1, MFGE8, PI3, AREG, ANXA2, MDH2, MDH1, KITLG, TERT, TNFRSF1B
